abnormal feeding behavior
Drosophila melanogaster, FlyBase phenotype annotations (phenotypic class, or the anatomical structure affected)

Phenotype that is any abnormality in feeding behavior (GO:0007631). 'feeding behavior' is defined as: 'Behavior associated with the intake of food.'

Identifier: FBcv:0000419
Synonyms: feeding behavior defective; feeding behaviour defective
Parent terms: is a abnormal behavior
Child terms with annotated genes: increased rate of feeding behavior (5); decreased rate of feeding behavior (5)
Aspect: phenotypic class

Genes whose perturbation gives this phenotype (78):
- 5-HT2A (5-hydroxytryptamine (serotonin) receptor 2A): 5-HT2A<Gal4> (larval stage, drug conditional) PMID:23817146; 5-HT2A<PL00052> (larval stage, drug conditional) PMID:23817146
- Ankle2 (Ankle2): Ankle2<A> (third instar larval stage) PMID:31735666
- anox (anorexia): Acbp-Ank<GS1189> PMID:18773904; Acbp-Ank<GS1189> (larval stage) PMID:21917925; Acbp-Ank<GS1189> (adult stage) PMID:21917925
- Arf6 (ADP ribosylation factor 6): Arf6<EP2612> (adult stage, conditional) PMID:28607459
- AstA (Allatostatin A): AstA<SK1> (nutrition conditional) PMID:26123697
- Cdc14 (Cell division cycle 14): Cdc14<Δ1> (larval stage) PMID:29945873
- cer (crammer): cer<Mz1180> PMID:19220480
- Desat1 (Desaturase 1): Desat1<11A> (recessive, second instar larval stage) PMID:19587536; Desat1<119A> (recessive, second instar larval stage) PMID:19587536
- Dh44 (Diuretic hormone 44): Dh44<E1> (adult stage, recessive, nutrition conditional) PMID:30209352
- Dh44-R1 (Diuretic hormone 44 receptor 1): Dh44-R1<KO> (adult stage, recessive, nutrition conditional) PMID:30209352; Dh44-R1<DsRed> (adult stage, recessive) PMID:39066485
- Dh44-R2 (Diuretic hormone 44 receptor 2): Dh44-R2<KO> (adult stage, recessive, nutrition conditional) PMID:30209352
- dnc (dunce): Pde4<dnc-1> (adult stage) PMID:39333212
- Dop1R1 (Dopamine 1-like receptor 1): Dop1R1<f02676> (dominant, larval stage) PMID:29654277
- drd (drop dead): drd<lwf> PMID:19500585
- dsb (debris buster): dsb<ko> (second instar larval stage) PMID:28821389
- Fatp1 (Fatty acid transport protein 1): Fatp1<k10307> (dominant) PMID:22809097
- febB (feeding behavior B): febB<2> (recessive, somatic clone) PMID:2116124; febB<2> (recessive) PMID:2116124
- fit (female-specific independent of transformer): fit<81> (adult stage, female) PMID:28102207; fit<52> (adult stage, female) PMID:28102207
- for (foraging): for<R> (third instar larval stage) PMID:30303018; for<s> (third instar larval stage) PMID:30303018
- Gba1b (Glucocerebrosidase 1b): Gba1b<KO> (adult stage) PMID:27852774
- Gfrl (Glial cell line-derived neurotrophic family receptor-like): Gfrl<del> (larval stage) PMID:29361562
- Glo1 (Glyoxalase 1): Glo1<KO> (adult stage) PMID:29551588
- Gpat4 (Glycerol-3-phosphate acyltransferase 4): Gpat4<21> PMID:26408093
- Gr28b (Gustatory receptor 28b): Gr28b<c01884> PMID:19597539
- Gr43a (Gustatory receptor 43a): Gr43a<GAL4> PMID:23178127
- Gr5a (Gustatory receptor 5a): Gr5a<ΔEP19> PMID:16540404; Gr5a<ΔEP5> PMID:22057190
- Gr64e (Gustatory receptor 64e): Gr64e<MB03533> PMID:22057190
- GS1008: GS1008<GS1008> (larval stage) PMID:21917925
- GS1203: GS1203<GS1203> (larval stage) PMID:21917925
- HP1b (Heterochromatin Protein 1b): HP1b<16> (adult stage) PMID:30346969; HP1b<86> (adult stage) PMID:30346969
- Ide (Insulin degrading metalloproteinase): Ide<GS51> (larval stage) PMID:21917925
- Inx2 (Innexin 2): Inx2<G0036> (larval stage) PMID:11956317; Inx2<G0188> (larval stage) PMID:11956317; Inx2<G0016> (larval stage) PMID:11956317; 1 more
- Ir20a (Ionotropic receptor 20a): Ir20a<1> (adult stage) PMID:28099851
- Ir25a (Ionotropic receptor 25a): Ir25a<2> (adult stage) PMID:38573740
- Ir60b (Ionotropic receptor 60b): Ir60b<3> (adult stage) PMID:38573740
- Ir76b (Ionotropic receptor 76b): Ir76b<1> (adult stage) PMID:38573740; Ir76b<1> (adult stage) PMID:28099851; Ir76b<1> (larval stage, recessive, chemical conditional) PMID:27982028; 2 more
- KCNQ (KCNQ potassium channel): KCNQ<186> (adult stage, nutrition conditional) PMID:27397890
- klu (klumpfuss): klu<09036> (larval stage) PMID:29361562; klu<09036> (larval stage) PMID:16122349; klu<09036> (first instar larval stage) PMID:23817146
- LanB1 (LanB1): LanB1<28a> (larval stage) PMID:19906841
- Lk (Leucokinin): Lk<C275> (adult stage) PMID:20493701; Lk<GAL4::VP16> (adult stage) PMID:30457986
- Lkr (Leucokinin receptor): Lkr<GAL4::VP16> (adult stage) PMID:30457986; Lkr<C003> (adult stage) PMID:20493701
- lov (jim lovell): lov<47> (larval stage) PMID:23620738
- Megf8 (Multiple EGF like domains 8): Megf8<Δ1> (larval stage) PMID:29884872; Megf8<Δ8> (larval stage) PMID:29884872
- Mip (Myoinhibiting peptide precursor): Mip<1> (adult stage) PMID:26948873
- mnb (minibrain): mnb<G1767> (adult stage) PMID:22876196
- mol (moladietz): mol<e02670> (first instar larval stage, germline clone) PMID:20567495
- mtt (mangetout): mtt<f06268> (adult stage, recessive) PMID:19564899
- nan (nanchung): nan<dy5> (adult stage) PMID:27477513; nan<36a> (adult stage) PMID:27477513
- norpA (no receptor potential A): norpA<P41> PMID:16540404
- ovo (ovo): ovo<D1> (adult stage) PMID:19557170; ovo<D1> (adult stage, nutrition conditional) PMID:37941770
- PAPLA1 (Phosphatidic Acid Phospholipase A1): PAPLA1<1> (adult stage) PMID:28422159; PAPLA1<2> (adult stage) PMID:28422159
- Pex1 (Peroxin 1): Pex1<s4868> (larval stage, recessive) PMID:21669930
- Pkd2 (Polycystic kidney disease 2): Pkd2<ko67> (larval stage) PMID:14732716
- Poxn (Pox neuro): Poxn<70-23> (adult stage) PMID:19564899; Poxn<70-23> PMID:16540404; Poxn<70> (adult stage) PMID:24744088; 1 more
- ppl (pumpless): ppl<06913> (larval stage) PMID:24278035; ppl<3> (larval stage, recessive) PMID:10556053; ppl<06913> (larval stage, recessive) PMID:10556053; 2 more
- Rac2 (Rac2): Rac2<Δ> PMID:24488496; Rac2<DG19808> PMID:24488496
- RanBPM (Ran-binding protein M): RanBPM<k05201> (third instar larval stage) PMID:20498842; RanBPM<s135> (third instar larval stage) PMID:20498842
- Rel (Relish): Rel<E20> (adult stage, recessive) PMID:31080057
- Ret (Ret oncogene): Ret<LM1> (larval stage) PMID:29361562; Ret<LM2> (larval stage) PMID:29361562; Ret<LM3> (larval stage) PMID:29361562
- rsh (radish): rsh<1> PMID:19220480
- rut (rutabaga): Adcy1<rut-2080> (adult stage) PMID:39333212
- RyR (Ryanodine receptor): RyR<16> PMID:10811919; RyR<16> PMID:21389082
- Sesn (Sestrin): Sesn<L431E> (adult stage) PMID:35859173
- Sk2 (Sphingosine kinase 2): Sk2<KG05894> (adult stage) PMID:24339790
- SLC5A11 (Sodium/solute co-transporter-like 5A11): SLC5A11<EY21708> (adult stage) PMID:23542692; SLC5A11<EY21708> (adult stage, nutrition conditional) PMID:27397890
- SLIRP1 (SRA stem-loop interacting RNA binding protein 1): SLIRP1<GS1189> PMID:18773904
- sm (smooth): sm<05338> PMID:15676023
- SP (Sex Peptide): SP<g.Yp1.hs> (female limited) PMID:16581515; SP<0> (female limited) PMID:16581515
- SPARC (Secreted protein, acidic, cysteine-rich): SPARC<nm136> (larval stage) PMID:25529377
- Sply (Sphingosine-1-phosphate lyase): Sply<05091> (adult stage) PMID:24339790
- Sting (sting): Sting<L76GfsTer11> PMID:39688951
- teq (Tequila): teq<f01792> PMID:19220480
- to (takeout): to<1> (adult stage) PMID:19557170
- Trhn (Tryptophan hydroxylase neuronal): Trhn<c01440> (adult stage) PMID:17376153; Trhn<c01440> (larval stage) PMID:17376153
- TrpA1 (Transient receptor potential cation channel A1): TrpA1<ins> (adult stage) PMID:22139422
- tyn (trynity): tyn<1> (first instar larval stage, recessive) PMID:30576352; tyn<2> (first instar larval stage, recessive) PMID:30576352
- uif (uninflatable): uif<1A15> (larval stage) PMID:19818339; uif<2B7> (larval stage) PMID:19818339
- unc-13 (unc-13): unc-13<P84200> PMID:23692447

Further genes annotated to more specific terms (10):
- cry (cryptochrome)
- Uch (Ubiquitin carboxy-terminal hydrolase)
- Piezo (piezo)
- osi (orsai)
- Rab27 (Rab27)
- PheRS-m (Phenylalanyl-tRNA synthetase, mitochondrial)
- Nepl15 (Neprilysin-like 15)
- Clk (Clock)
- pHCl-2 (pH-sensitive chloride channel 2)
- Dif (Dorsal-related immunity factor)
